RPH3A (Homo sapiens): relations recorded in MSigDB transcription factor motif sets

RPH3A has its expression controlled by CEBPD; CUX1; ESRRA; MEF2A; REST; SF1; SREBF1; TCF3.